antigen processing and presentation of exogenous peptide antigen via MHC class I, TAP-dependent (GO:0002479)
Mus musculus, miEAA, GO Annotations indirect mature

microRNAs (10):
mmu-miR-804, mmu-miR-759, mmu-miR-665-3p, mmu-miR-876-5p, mmu-miR-3474, mmu-miR-1195, mmu-miR-709, mmu-miR-298-5p, mmu-miR-3089-5p, mmu-miR-3082-5p
